# GOBP_AIM2_INFLAMMASOME_COMPLEX_ASSEMBLY

Organism: Mus musculus
Source: MSigDB 2026.2.Mm, GO biological process

AIM2 inflammasome complex assembly

Members (6):
- Aim2 (absent in melanoma 2)
- Casp1 (caspase 1)
- Gbp2 (guanylate binding protein 2)
- Gbp5 (guanylate binding protein 5)
- Ifi207 (interferon activated gene 207)
- Trim11 (tripartite motif-containing 11)

Exact source: GO:0140970
